Transcription factor: FOXO6 (forkhead box O6)
Species: Homo sapiens
Database: ChEA3 tissue library, all tissues
Content: genes co-expressed with the factor in samples of this tissue

Co-expressed genes (300):
CTD-3018O17.5, PPP1R2C, SPZ1, RP11-566K19.5, TMCO5B, TBC1D28, GOLGA6L7, GOLGA6L2, C3orf22, SPATA3, RP11-578F21.4, SMCP, DRICH1, PRR30, PRM2, RP11-483E23.2, BPIFA3, TBATA, ZDHHC19, RP11-404K5.2, GOLGA6D, CABS1, CAPZA3, CTC-441N14.4, RP11-104H15.12,
PRM1, GARIN5B, OR2H1, GARIN2, CCDC54, NRARP, OR7E156P, SLC6A10P, TMEM191C, LMNTD2, GOLGA8F, TBC1D3F, SPATA31D5P, TMEM31, KIF2B, ACSBG2, CTA-246H3.8, UBQLN3, C10orf62, LRTM3, CCDC188, TCP11, LELP1, TSKS, PCSK4,
TEX44, GARIN6, TMEM191A, SPATA31D1, GOLGA6L10, HMGB4, NEFHP1, GOLGA2P6, EVX1, HOMER2P2, FAM153A, GOLGA6L22, RP11-613H2.1, TSSK6, TPD52L3, GTSF1L, SPPL2C, DUSP21, FSCB, C20orf141, CALR3, RNF133, RNF151, FAM209A, RP11-798K23.3,
SRRM5, ACTL7B, MROH5, TXNDC2, RP11-114H24.2, TTLL8, ODF1, GOLGA6B, HSFY1P1, RP11-360D2.1, NPIPB4, SPANXN5, SPATA31F1, GTF2IP20, H1-7, RNF148, UBL4B, GARIN3, RP11-1379J22.7, SPATA31E1, PRNT, CRISP2, RP11-249L12.1, PHF7, RP11-457D20.2,
TBC1D3B, HOMER2P1, GOLGA6L3P, RP11-526D8.7, EVX2, PGK2, SOFU1, DNAJB7, DNAJB8, AC130709.1, TMCO2, FNDC8, C20orf173, RP11-266L9.3, RP11-24M17.5, FAM187B, GARIN1B, SPATA31A1, GOLGA6L6, IQCF4P, PRSS37, C10orf120, CIMAP1D, TPPP2, SPACA4,
CTB-134H23.2, LRRC37A3, RTP5, SMKR1, RP11-384K6.6, ADAM6, CCDC9, RP11-1023L17.2, GOLGA6L5P, TRIM17, SPATA31C2, OR11K1P, ETNK2, TRIM42, PELP1, AC000095.12, BOD1L2, SPEM2, AP2A1, TNP1, CCDC185, RP11-486O13.5, C21orf140, CFAP144P1, GOLGA6L17P,
CCDC196, RP11-98J23.1, TBC1D29P, NPIPB6, MEX3B, SPEM1, NSUN4, RP11-244K5.6, ZSWIM9, HSFY2, CBY2, ACTRT2, SPATA31F2P, SPMAP2, TBC1D3P2, NT5DC4, ELOA2, PRM3, SPATA31C1, MS4A14, ACTL7A, RNASEH1P2, RP11-727F15.14, IRGC, HSFY1,
UBE2U, SPANXN1, RP4-816N1.8, SPATC1, TEX38, TBC1D3P1, RP11-100G15.12, RP11-147L13.7, TEKT5, LRRC37A6P, TMPRSS4, C22orf46P, NPIPB7, GIGYF2, STPG3, VN1R2, EQTN, MYH7B, RP11-974F13.5, SPATA31A3, HCN4, GARIN1A, ASPDH, TBC1D3G, GOLGA8O,
CLPB, ALLC, TMEM191B, CYLC2, ACKR5, TEX55, SPATA31A5, TBC1D26, SUMO1P1, ERICH2, PCDHB7, U51561.1, TSSK3, RGS22, DBIL5P, CCDC187, AXDND1, TBX1, TSSK2, RP11-823P9.3, GPR137, CH507-42P11.2, RP13-254B10.1, ZBTB47, FAM153B,
AKAP1, HLA-F, TBC1D3I, GOLGA6C, DNAJC4, OR7E104P, FAM238B, AKAP4, RP11-848G14.5, SOX30, UBQLNL, OXCT2, TSPAN16, CDK11A, RP11-124L9.2, FAM209B, FAM186A, VCX3B, LRRC74A, HDAC11, IGSF9, GOLGA8T, CCDC136, OR7E101P, GTF2IP12,
GOLGA2P9, ZNF513, GOLGA6A, ZMYND15, H1-9P, SPATA32, ANKRD30BP3, PTOV1, RAD21L1, VCY, VCY1B, C16orf78, SEPTIN4, TESK1, CTB-47B11.1, POU2AF3, GARIN4, RP11-15B24.3, ANKRD53, AC026150.6, OR5E1P, ISG20L2, VCX, TEX56P, LRRC52,
ODF2, MTRNR2L11, HNRNPABP1, ATP5F1AP2, ZNF628, BMS1P8, SPATA31D3, CCDC63, RP11-49P4.7, TBC1D3, RP11-402G3.5, FAM90A1, PPM1J, EIF4BP8, AKNAD1, PHF2, FUNDC2P2, STK32C, CPAP, RP11-527L4.9, ST6GALNAC2, DCAF1, GOLGA8K, CTAGE1, TMEM63B
